# Oleoyl-phe metabolism

Organism: Rattus norvegicus
Source: Reactome, Enrichment Map gene sets
Note: members projected from human orthologs

Genes (1):
Pm20d1

Identifier: 10187073
